mitochondrial ATP synthesis coupled electron transport
Candida parapsilosis CDC317, Gene Ontology annotations

The transfer of electrons through a series of electron donors and acceptors, generating energy that is ultimately used for synthesis of ATP, as it occurs in the mitochondrial inner membrane or chloroplast thylakoid membrane.

Identifier: GO:0042775
Parent terms: is a ATP synthesis coupled electron transport
Child terms with annotated genes: mitochondrial electron transport, NADH to ubiquinone (2); mitochondrial electron transport, cytochrome c to oxygen (7)
Aspect: biological process
Evidence codes: IEA electronic annotation

Genes annotated directly (1):
- CYC1 (cytochrome c): acts upstream of or within, IEA

Further genes annotated to more specific terms (9):
cox1, COX13, cox2, cox3, CPAR2_210500, CPAR2_600310, CPAR2_600370, CPAR2_703920, CPAR2_800990
